Disease: Vitamin A Deficiency
Species: Homo sapiens
Database: Comparative Toxicogenomics Database
Identifier: MESH:D014802

Marker or mechanism genes (5):
- BMP4 (bone morphogenetic protein 4): PMID 16120438
- LRAT (lecithin retinol acyltransferase): PMID 16174770
- PARP1 (poly(ADP-ribose) polymerase 1): PMID 18676402
- RBP4 (retinol binding protein 4): PMID 16157297
- TGM1 (transglutaminase 1): PMID 16146918
